Organism: Mus musculus
Source: miEAA, miRWalk GO mature

microRNAs (6):
- mmu-miR-149-5p
- mmu-miR-19b-3p
- mmu-miR-24-3p
- mmu-miR-362-5p
- mmu-miR-190a-5p
- mmu-miR-9-5p

microRNA set: GO0016486 peptide hormone processing
